# negative regulation of signal transduction (GO:0009968)

Organism: Drosophila melanogaster
Source: FlyEnrichr library GO Biological Process GeneRIF
Set type: genes linked to the term through PubMed papers that mention both

Genes (17):
- Smurf (SMAD specific E3 ubiquitin protein ligase)
- Dad (Daughters against dpp)
- Tak1 (TGF-beta activated kinase 1)
- Tep4 (Thioester-containing protein 4)
- slmb (supernumerary limbs)
- myo (myoglianin)
- PGRP-LF (Peptidoglycan recognition protein LF)
- hpo (hippo)
- wit (wishful thinking)
- dpp (decapentaplegic)
- Sirt1 (Sirtuin 1)
- wg (wingless)
- Pdf (Pigment-dispersing factor)
- chinmo (Chronologically inappropriate morphogenesis)
- EcR (Ecdysone receptor)
- Ubx (Ultrabithorax)
- Notum (notum)
